# outer membrane

Organism: Macaca mulatta
Source: Gene Ontology annotations
Aspect: cellular component
Evidence codes: IEA electronic annotation

The external membrane of Gram-negative bacteria or certain organelles such as mitochondria and chloroplasts; freely permeable to most ions and metabolites.

Genes annotated directly (1):
- SAMM50 (SAMM50 sorting and assembly machinery component): located in, IEA

Further genes annotated to more specific terms (206):
MUL1, TOMM6, ATG9A, CPT1B, SERAC1, SIGMAR1, PGRMC1, TRAF3IP3, ATAD1, VPS13D, ARMCX2, SLC25A46, DNM1L, LPIN1, HAX1, STING1, TMEM53, PLD6, PRKN, MAOA, HK3, CISD1, BOK, EXD2, FUNDC2,
USP30, PLA2G2A, SYNE2, MTX2, NAV3, FATE1, COASY, TOMM7, MTCH1, MFN2, HK1, MTFR1L, MFN1, WARS1, SYNE1, DAO, ABCB6, FUNDC1, UBE2D1, BNIP1, TSPO2, HADHB, MTARC2, SLC44A2, ACACB,
TOMM5, ARMC10, RTN4IP1, SARM1, CPT1C, ARMC12, TAFAZZIN, CHDH, SYNE4, ARMCX3, STAR, CPT1A, BCL2L1, PSEN1, HK2, BAD, GK2, BID, PPTC7, PDE2A, NIPSNAP2, MYOC, SLC8A3, RMDN3, RHOT1,
CNR1, ITPRIP, BAK1, PHB2, GK, H9H2V1, TOMM34, VDAC2, PDE2A3, FOXO3, EMD, PLEC, ACSL6, TSPO, MIEF1, LRPPRC, MIGA1, MGARP, ZNFX1, TOMM40L, PTGS2, LOC713572, RETSAT, FBXL4, GUCY2D,
BCL2L10, MIGA2, VDAC1, CYB5R3, TOMM22, MAVS, WASF1, CYB5B, SPATA19, DELE1, TOMM40, PPP1R15A, MTCH2, VAT1, AKAP1, PI4KB, NLRX1, TOMM20L, KASH5, GRK2, MGST1, BAX, A0A1D5QXT5, TRABD, RSAD2,
SYNE3, PGAM5, SPATA18, AGPAT4, DMPK, BCL2, LTC4S, KMO, CCND2, ACSL5, CCDC127, MCL1, PINK1, OPA1, CISD2, MOAP1, RPS6KB1, QTRT1, DNAJC11, LOC114675515, MTX3, SPIRE1, NUTF2, ACSL4, BECN1,
MYO19, BNIP3, MIMS2, GUCY2F, SNN, A0A5F8A0I8, ATF2, ACSL1, UFL1, SOX10, VDAC3, LRRK2, LOC717595, GPAM, TOMM70, MTOR, HKDC1, PTRH2, GHRHR, SH3GLB1, TOMM20, NEU4, LOC705001, ARAP1, FIS1,
STARD7, CPTP, GCK, SPART, ANGEL1, DHCR7, UBC, LOC703921, MFF, SLC22A3, ARMC1, CLMN, SLC44A1, VPS13A, MAPKAP1, MAOB, RHOT2, MARCHF5, AIFM2, SYNJ2BP, GDAP1, MGST3, UBB, MTARC1, BCL2A1,
BNIP3L, VPS13C, MIEF2, ARMCX1, QTRT2, A0A5F7ZBG3

Identifier: GO:0019867
Parent terms: is a membrane
Child terms with annotated genes: organelle outer membrane (207)
